# PMC5919293-mmc3.xlsx-t1-High In RUNX1-neg ECs Vs RUNX1-pos ECs Swiers Et Al 2013 RUNX1

Organism: Homo sapiens
Source: Enrichr library Rummagene transcription factors
Set type: gene sets mined from supplementary tables of open-access papers
Resource: https://rummagene.com/

Genes (83):
ABCC9, ADCY4, AFF1, APP, CABLES1, CAVIN2, CCDC80, CD109, CD47, CD53, CEMIP2, CNRIP1, EOGT, ESM1, F5, FAM78A, FBN1, FBXL7, FOXL2, GHR, GIMAP6, GPM6B, GYPC, IGF1, KAT2B,
KLF1, LCP2, LDB2, LHFPL6, LPP, LRCH1, LRRN4, LYVE1, MAF, MEIS1, MINDY2, MMP14, MRC1, MSMO1, NHERF2, NPR3, NQO2, NR5A2, NRG1, OPHN1, PALLD, PARVA, PDLIM5, PDZD2, PLAU,
PLEK, PLXNA2, PLXNC1, PPP1R16B, PPP3CA, PRKX, PRKY, PTGS1, PTPRB, RAB27B, REEP1, RGS7BP, RIN2, SELENOP, SH3BP5, SLC43A3, SLC9A9, SNCAIP, SNRK, SOCS2, SSH2, STXBP1, SYTL4, TFEC, TLL1,
TM4SF1, TSPAN2, TSPAN7, TTC39B, VAT1, VCL, ZCCHC24, ZDHHC2

Study: PMC5919293
